Organism: Homo sapiens
Source: ChEA3 tissue library, heart
Content: genes co-expressed with the factor in samples of this tissue

Co-expressed genes (300):
SPG11 HECTD1 MKLN1 ZNF585B FNIP1 ZNF562 ARFGEF1 APC MLH3 GK5 ASH1L MTMR9 USP8 LNPEP TRPM7 MAP3K2 ZNF17 ZNF527 ZC3H12C SETX FMO5 TCEANC2 GDAP2 CEP350 KRIT1
ZNF559 STK3 PHC3 VCPIP1 AKAP11 POLK AGO3 ZNF780B MYO9A UBN2 N4BP2L2 LRRC57 NCOA2 LATS1 ZCCHC4 OTULIN ZSCAN30 BDP1 BRD10 DDX60L OPHN1 NEK1 GCFC2 PDE12 CDKAL1
DENND4C CDKL5 STAM2 FOXN2 FGD4 SNX13 LPP GIGYF2 SECISBP2L ZNF426 SCAF11 ZBTB25 RNF180 RASAL2 AFG1L ZNF37A BICRAL PIK3CA ARHGAP12 ZNF615 PIK3R4 MYCBP2 WDFY3 HECW2 NUFIP2
FAM135A USF3 ZNF772 SFMBT1 TRAPPC8 SENP7 ARFGEF2 ZNF546 MIA3 ZNF507 ZNF26 XIAP RUFY3 ZNF680 NR2C2 AHCTF1 RANBP2 DDX6 ZNF548 ZNF91 KIAA0825 RAPGEF6 NHLRC2 APPL1 MORC3
EXOC8 TNRC6B ALS2 NPHP3 TMEM33 ERCC6L2 IBTK HOOK3 ZNF41 DYRK1A ZFYVE16 ATAD2B CLN5 TBC1D32 QTMAN ZYG11B PEX13 UBE4A KATNAL1 SCAF8 ARMC2 GLIPR1L2 ZNF407 MPDZ EPC2
VPS8 ANGEL2 INTS2 ARMC8 ZBTB44 C8orf44 FBXO34 KLF12 C6orf163 SLC60A2 SPAG9 PLD1 MTPAP PCNX1 FCHO2 PCM1 BIRC6 ZNF283 CENPC UBR1 TTC21B ATP11B AGTPBP1 CNOT6L AKAP9
GPALPP1 MTO1 ZNF518B CLK4 ZNF776 ZNF33A ZFX SOS2 PDZD8 ZNF451 TMEM192 FAM76A NFIA ZNF568 LCLAT1 RSPH3 NBAS CCDC122 SETDB2 ICA1L KIF16B SMG1P3 ICE1 BRAF DPP8
KIF1B SWT1 ZNF577 SEPSECS BMPR2 MBD5 SLC35F5 CYB5R5 INVS SHC4 INO80D SMARCA2 ATE1 RBMS3 TPP2 CAMSAP2 ARHGAP5 ZDHHC15 SRBD1 ICE2 HERC1 RAPGEF2 REV3L ZNF333 USP25
ASXL2 NBN AGBL3 CNKSR3 ZNF81 CAPN7 DPY19L1P1 STAG1 ATF7IP PDS5B ZNF480 EXOC6B ZMYM6 PAN3 ZNF510 PXMP4 RORA NFIB RALGAPA2 SAR1B PIK3C3 CEP192 ZNF483 ATF2 HCFC2
TMEM106B SP4 ZNF788P MTRF1 RALGAPA1 NAPG KMT2E TMOD2 MAP4K3 ZNF470 TNRC6A RNF19A TRMT10B RASSF9 ELF2 PURA ZNF234 METTL25 KLRD1 STK33 HYKK DENND1B UBR3 BLTP1 USP45
ZNF132 ANKAR ZKSCAN3 OPA1 LTN1 SLK AASDH STYX RAB33B ATM SMAD5 VWA8 SMAD2 RP11-849F2.7 DDX60 CACUL1 TUT4 ZNF841 AHNAK PHLDB2 ATP8A1 ZMYM5 TASOR RICTOR FAM120C
CHD9 CCDC7 ABCA5 THUMPD1 HELB TMED8 LIN7C FAABTP SCYL3 RUFY2 PGBD2 TENT2 UBR2 PARP14 DOP1A ZC3H11D AEBP2 MAP3K4 GPR155 RP11-213G2.3 C3orf70 UIMC1 HTN3 CCDC186 SAMD8

Transcription factor: ZNF619 (zinc finger protein 619)
